Organism: Homo sapiens
Source: Enrichr library lncHUB lncRNA Co-Expression
Set type: genes whose expression correlates most with the named gene across public RNA-seq samples
Resource: https://amp.pharm.mssm.edu/lnchub/

Genes (100):
- RUNDC1 (RUN domain containing 1)
- MAP3K1 (mitogen-activated protein kinase kinase kinase 1)
- APBB2 (amyloid beta precursor protein binding family B member 2)
- EVL (Enah/Vasp-like)
- ST8SIA6 (ST8 alpha-N-acetyl-neuraminide alpha-2,8-sialyltransferase 6)
- ZNF43 (zinc finger protein 43)
- PIK3R3 (phosphoinositide-3-kinase regulatory subunit 3)
- SCUBE2 (signal peptide, CUB domain and EGF like domain containing 2)
- ADAMTS19 (ADAM metallopeptidase with thrombospondin type 1 motif 19)
- ZBTB41 (zinc finger and BTB domain containing 41)
- TMEM26 (transmembrane protein 26)
- STX18 (syntaxin 18)
- NEK10 (NIMA related kinase 10)
- ANKRD30B (ankyrin repeat domain 30B)
- SMIM14 (small integral membrane protein 14)
- SAMD15 (sterile alpha motif domain containing 15)
- DEGS2 (delta 4-desaturase, sphingolipid 2)
- SPIN1 (spindlin 1)
- WDR31 (WD repeat domain 31)
- SH3BGRL (SH3 domain binding glutamate rich protein like)
- XBP1 (X-box binding protein 1)
- B4GALT1 (beta-1,4-galactosyltransferase 1)
- STC2 (stanniocalcin 2)
- ELP3 (elongator acetyltransferase complex subunit 3)
- IFT54 (intraflagellar transport 54)
- ZNF625-ZNF20 (ZNF625-ZNF20 readthrough (NMD candidate))
- PIAS3 (protein inhibitor of activated STAT 3)
- PRLR (prolactin receptor)
- ATOSA (atos homolog A)
- ANKRD42 (ankyrin repeat domain 42)
- EYA2 (EYA transcriptional coactivator and phosphatase 2)
- PBX1 (PBX homeobox 1)
- ZNF552 (zinc finger protein 552)
- ELOVL5 (ELOVL fatty acid elongase 5)
- VAV3 (vav guanine nucleotide exchange factor 3)
- C5AR2 (complement C5a receptor 2)
- SIAH2 (siah E3 ubiquitin protein ligase 2)
- VWA2 (von Willebrand factor A domain containing 2)
- IL6ST (interleukin 6 cytokine family signal transducer)
- ZNF20 (zinc finger protein 20)
- GREB1 (growth regulating estrogen receptor binding 1)
- WWP1 (WW domain containing E3 ubiquitin protein ligase 1)
- RERG (RAS like estrogen regulated growth inhibitor)
- DCDC1 (doublecortin domain containing 1)
- ERBB4 (erb-b2 receptor tyrosine kinase 4)
- ASRGL1 (asparaginase and isoaspartyl peptidase 1)
- MRTFB (myocardin related transcription factor B)
- GRPR (gastrin releasing peptide receptor)
- OTUD7B (OTU deubiquitinase 7B)
- SLC40A1 (solute carrier family 40 member 1)
- CT62 (cancer/testis associated 62)
- GSTCD (glutathione S-transferase C-terminal domain containing)
- ZNF799 (zinc finger protein 799)
- ISOC1 (isochorismatase domain containing 1)
- SLC35D4 (solute carrier family 35 member D4)
- INPP4B (inositol polyphosphate-4-phosphatase type II B)
- PDCD4 (programmed cell death 4)
- TBC1D9 (TBC1 domain family member 9)
- ANKRD26 (ankyrin repeat domain 26)
- EFCAB6 (EF-hand calcium binding domain 6)
- ELAPOR1 (endosome-lysosome associated apoptosis and autophagy regulator 1)
- AR (androgen receptor)
- RALGPS2 (Ral GEF with PH domain and SH3 binding motif 2)
- TMEM25 (transmembrane protein 25)
- NAT1 (N-acetyltransferase 1)
- GALNT10 (polypeptide N-acetylgalactosaminyltransferase 10)
- GGPS1 (geranylgeranyl diphosphate synthase 1)
- ESR1 (estrogen receptor 1)
- GATA3 (GATA binding protein 3)
- SPEF2 (sperm flagellar and cilia associated 2)
- ZFAND4 (zinc finger AN1-type containing 4)
- KDM4B (lysine demethylase 4B)
- RAB30 (RAB30, member RAS oncogene family)
- FGD3 (FYVE, RhoGEF and PH domain containing 3)
- CELSR1 (cadherin EGF LAG seven-pass G-type receptor 1)
- GREB1L (GREB1 like retinoic acid receptor coactivator)
- LMX1B (LIM homeobox transcription factor 1 beta)
- LCA5L (lebercilin LCA5 like)
- SOX17 (SRY-box transcription factor 17)
- RABEP1 (rabaptin, RAB GTPase binding effector protein 1)
- GFRA1 (GDNF family receptor alpha 1)
- PGR (progesterone receptor)
- CLSTN2 (calsyntenin 2)
- TRPS1 (transcriptional repressor GATA binding 1)
- AFF3 (ALF transcription elongation factor 3)
- SUSD3 (sushi domain containing 3)
- MRPS30 (mitochondrial ribosomal protein S30)
- KIAA0040 (KIAA0040)
- NRIP1 (nuclear receptor interacting protein 1)
- CCDC170 (coiled-coil domain containing 170)
- RGS22 (regulator of G protein signaling 22)
- SPOPL (speckle type BTB/POZ protein like)
- FAM241A (family with sequence similarity 241 member A)
- ZNF516 (zinc finger protein 516)
- PCM1 (pericentriolar material 1)
- UBXN10 (UBX domain protein 10)
- LDLRAD4 (low density lipoprotein receptor class A domain containing 4)
- KCTD3 (potassium channel tetramerization domain containing 3)
- LRBA (LPS responsive beige-like anchor protein)
- TTC39A (tetratricopeptide repeat domain 39A)

Set: PGR-AS1
